Organism: Homo sapiens
Source: GenCC gene-disease validity submissions

Genes (1):
- CC2D2A (coiled-coil and C2 domain containing 2A): strong (autosomal recessive, Labcorp Genetics (formerly Invitae)) PMID:15563877 PMID:15580021

Disease: retinitis pigmentosa 93
Identifier: MONDO:0030797
